central nervous system
Mus musculus, TISSUES (Jensen lab), knowledge channel; confidence from 1 to 5

The central nervous system is that part of the nervous system that consists of the brain and spinal cord. The central nervous system (CNS) is one of the two major divisions of the nervous system. The other is the peripheral nervous system (PNS) which is outside the brain and spinal cord.

Identifier: BTO:0000227
Parent terms: part of nervous system
Child terms with annotated genes: brain (5147); spinal cord (79)
Aspect: BrendaTissueOBO
Further genes annotated only to more specific terms: 5170

Genes annotated directly (1):
- Capn2 (calpain 2): confidence 4, UniProtKB-RC
